# folate transformations I

Organism: Homo sapiens
Source: Biocyc, Enrichment Map gene sets

Genes (11):
SHMT2 MTHFS MTR MTHFD1L MTHFD2 ALDH1L2 MTHFD2L MTHFD1 SHMT1 MTHFR ALDH1L1

Identifier: PWY-2201-1
